C17orf80
Homo sapiens, miEAA, miRTarBase mature

microRNAs (15):
hsa-miR-155-5p, hsa-miR-1252-5p, hsa-miR-6126, hsa-miR-125b-5p, hsa-miR-580-3p, hsa-miR-15a-5p, hsa-miR-6864-5p, hsa-miR-5197-3p, hsa-miR-8083, hsa-miR-3658, hsa-miR-526b-5p, hsa-miR-539-5p, hsa-miR-4635, hsa-miR-125a-5p, hsa-miR-16-5p
